# contractile ring contraction

Organism: Homo sapiens
Source: Gene Ontology annotations
Aspect: biological process
Evidence codes: IMP mutant phenotype

The process of an actomyosin ring getting smaller in diameter.

Genes annotated directly (1):
- LUZP1 (leucine zipper protein 1): involved in, IMP PMID:38009294

Further genes annotated to more specific terms (1):
- VPS4A (vacuolar protein sorting 4 homolog A)

Identifier: GO:0036213
Synonyms: contractile ring constriction
Parent terms: is a cytokinetic process; part of cytoskeleton-dependent cytokinesis
Child terms with annotated genes: actomyosin contractile ring contraction (1)
